# TG(20:2n6/18:4(6Z,9Z,12Z,15Z)/22:4(7Z,10Z,13Z,16Z))

Organism: Homo sapiens
Source: Harmonizome dataset HMDB Metabolites of Enzymes
Set type: metabolite
Association: protein-metabolite associations by manual literature curation
Measurement: association by literature curation

Genes (34):
APOA1 APOA4 APOA5 APOB APOC3 APOE CD36 CEL CES1 CETP CPT1A CPT1B CPT2 DGAT1 DGAT2 LIPA LIPC LIPE LIPF LIPG LPL MGLL MOGAT1 MOGAT2 MOGAT3
MTTP P4HB PLB1 PNLIP PNLIPRP1 PNLIPRP2 PNPLA3 PNPLA4 SLC27A1

Link: http://www.hmdb.ca/metabolites/HMDB53580
